Organism: Homo sapiens
Source: ChEA3 tissue library, breast
Content: genes co-expressed with the factor in samples of this tissue

Co-expressed genes (300):
PROX1, KDM7A, ABCB1, TRDJ2, TRDJ3, DKK4, VIP, FREM1, TRDJ4, FGL2, RP11-138C24.2, DLGAP1, NKD1, MRGPRG, ALLC, SERPINI1, B3GALT2, KIR3DL2, ENTREP2, CCL25, GABRA1, PPARGC1A, TNR, TRDC, AC006960.5,
CSRNP3, IL17RD, DISC1, XKR7, CNPY1, TNFRSF19, SCGB3A2, CHMP1B2P, DBH, CTCFL, FGF1, PRSS56, FGF9, ATP6V0A4, AMPH, PRR4, PRB1, FRY, CHRM3, ADCY2, PRB2, FGF19, ICE2, PRB4, SFT2D2,
TRMT9B, ZNF280D, ANGEL2, RPL5P31, TET1, CPLX2, RP11-568K15.1, RP11-844P9.2, MANSC1, RP11-652G5.2, SHC4, CYP4V2, SYK, MCOLN3, RIMKLA, DNAH14, KCNE4, ARHGEF9, SNTB1, TMEM106B, IL6ST, SMARCA2, HLCS, PPP1R9A, RP5-859I17.2,
GSDMA, RP11-504P24.3, ENPP5, ZNF43, FGF13, ZNF264, C8orf34, ZNF621, NOL4L, LCLAT1, ATF7IP, PXYLP1, ATP6V0E1P3, ZNF445, RNF152, FMO5, NPY1R, APOC4-APOC2, RP11-108M11.3, IGSF1, ANKRD36BP2, B4GALNT2, GNG4, ENPP3, UBN2,
LYPD5, POLR1HASP, MBD5, RSPH3, CDKL5, SMAD2, CACHD1, AC108448.2, SLC35A3, HDAC4, KIR2DL1, CYB5R5, GK5, ZNF37A, SLC4A8, KIF13B, TBC1D32, ZNF562, MPV17L, ZKSCAN1, CCDC125, ERVW-1, ABCA4, DASS-23B5.2, CECR7,
SHPRH, CEP126, IGFL4, GABPB2, HACE1, ZNF506, SORCS1, TTC34, TIGD1, FAXC, PIGP, FRK, ZNF519, ALG11, XPNPEP3, BMS1P17, PLEKHA5, ABI2, PIAS2, CSPG4P12, CACNB4, WDR7, ZNF493, TCTN1, FZD10,
PCBP3, ODF2L, ITGA1, KATNAL2, AKAP6, MYLK3, SCN3B, AGO3, CLMN, KLRD1, CCDC30, SBF2, IRAK1BP1, PTPRN2, ZNF471, ZNF891, ATP10B, PRR27, SCAI, ZNF233, MTO1, CFAP69, OLA1P3, NAV3, MTRFR,
RPS6KA5, KCNV1, AC069063.1, HLA-DQA1, INSYN2A, DYNAP, KIAA1549, INTU, SEC14L6, RBM47, SPATA6L, SGK3, FGGY, AKR1B15, SLC25A16, ATXN3, ASH1L, EXPH5, DNAJC10, C2orf92, ZBTB18, COBL, APOL4, TOGARAM2, LPP,
C4orf50, AMOT, ARHGAP28, SANBR, ASPA, GALR1, LGALS13, UGT8, HECTD2, CACNA1S, TCAF2, ZNF619, L3MBTL4, OAZ3, RFX3, LRRC37A4P, ZNF383, SP5, CLASP2, LRIG2, ZNF571, CASD1, IRGM, USF3, ZNF8,
PHLPP1, THAP6, FPGT-TNNI3K, ADAM32, TPRXL, ZNF708, EYA3, GADL1, CDH7, CYB5R4, HSD3BP5, DNAH11, STK33, ZNF529, TEX9, AC000367.1, DNAI4, GABRB3, NOPCHAP1, ZNF154, NBPF4, UNC80, NHLRC2, PATE4, WDPCP,
ASB3, GPR12, LYST, ZNF37BP, SPEF2, ZSCAN30, LHFPL5, ZKSCAN3, GOLGA2P5, PHACTR4, SECISBP2L, FBXL2, RCAN3, KANSL1L, TTN, RP11-484L7.2, MAML2, EFHC1, EP300, ASAH1, REL, CCDC144A, CTD-2311M21.2, ARID1B, ALPK1,
SORL1, N4BP2L2, CFAP92, ZNF667, RP5-875O13.7, RP11-453N18.1, NXPH1, AGBL4, SCLY, TPTEP1, RAD51D, PCMTD1, ORC4, DNAH7, RPAP2, ACOT11, GANC, CLN5, ZNF793, RGPD5, ZNF101, HELB, INO80D, PEAK1, CRYBB2P1

Transcription factor: ESRRG (estrogen related receptor gamma)
